Disease: RENI syndrome
Species: Danio rerio
Database: Alliance of Genome Resources disease annotations
Description: A familial nephrotic syndrome that has material basis in autosomal recessive inheritance of homozygous or compound heterozygous mutation in the sphingosine-1-phosphate lyase 1 (SGPL1) gene on chromosome 10q21.
Identifier: DOID:0080265
Synonyms: nephrotic syndrome 14; nephrotic syndrome type 14; NPHS14; sphingosine phosphate lyase insufficiency syndrome; SPLIS
Parent terms: is a autosomal recessive disease; is a familial nephrotic syndrome
Evidence codes: IEA electronic annotation

Associated genes (1):
- sgpl1 (sphingosine-1-phosphate lyase 1): implicated via orthology, IEA based on SGPL1 (Hsa)
